Organism: Danio rerio
Source: ZFIN single-gene phenotypes, by affected structure or process
Aspect: zebrafish anatomy

Genes whose perturbation gives this phenotype (6):
- gata2a (GATA binding protein 2a): (decreased amount) gata2a<um27/um27> ZDB-PUB-180418-32
- fmr1 (fragile X messenger ribonucleoprotein 1): (increased amount) fmr1<hu2787/hu2787> ZDB-PUB-221122-14
- fgf16 (fibroblast growth factor 16): (decreased amount) WT + MO1-fgf16 ZDB-PUB-141031-2
- depdc5 (DEP domain containing 5, GATOR1 subcomplex subunit): (axon arborization decreased occurrence) depdc5<udm102/udm102> (TL) ZDB-PUB-180605-2
- gabra1 (gamma-aminobutyric acid type A receptor subunit alpha1): (inhibitory synapse assembly decreased occurrence) gabra1<udm103/udm103>; ot1Tg ZDB-PUB-181017-15; (inhibitory synapse assembly decreased occurrence) gabra1<udm103/udm103> ZDB-PUB-181017-15
- bud13 (BUD13 homolog): (decreased amount) bud13<ya103/ya103>; nns9Tg; ot1Tg ZDB-PUB-180704-7

Phenotype: GABAergic neuron
A neuron that uses GABA as a vesicular neurotransmitter.
Identifier: ZFA:0009276
Synonyms: GABAergic neurons
Parent terms: is a neuron
